Ichthyosis Vulgaris
Homo sapiens, Harmonizome dataset DisGeNET Gene-Disease Associations

OMIM mapping confirmed by DO. [SN]. (Human Disease Ontology, DOID_1702)

Link: https://www.disgenet.org/browser/0/1/0/C0079584
Set type: disease
Association: gene-disease associations curated from genetic association studies
Measurement: genetic association by data aggregation from genome-wide association and other genetic association studies

Genes (9):
FLG, LBR, TGM1, TGM3, STS, JUN, TGM5, KRT10, COL7A1
